Organism: Homo sapiens
Source: miEAA, NPInter mature

microRNAs (10):
- hsa-miR-744-3p
- hsa-miR-27b-3p
- hsa-miR-2114-3p
- hsa-miR-670-3p
- hsa-miR-27a-3p
- hsa-miR-4319
- hsa-miR-125b-1-3p
- hsa-miR-125a-3p
- hsa-miR-650
- hsa-miR-138-1-3p

microRNA set: TOR2A
